Structure: embryonic abdominal segment 6
Species: Drosophila melanogaster
Database: Alliance of Genome Resources curated wild-type expression
Description: Any abdominal segment 6 of the embryo.
Identifier: FBbt:00000178
Parent terms: is a abdominal segment 6; is a embryonic anterior abdominal segment
Child terms with annotated genes: embryonic abdominal 6 neuromere (1)

Genes expressed here (2):
- abd-A (abdominal A): (embryonic stage, immunohistochemistry) PMID:12223408; (embryonic stage 16, immunohistochemistry) PMID:12435360
- CCAP-R (Crustacean cardioactive peptide receptor): (embryonic stage 17, RNA in situ) PMID:23010511; (embryonic stage 16, RNA in situ) PMID:23010511

Further genes annotated to more specific terms (1):
Ubx
